MCRIP2 (Homo sapiens): relations recorded in curated interaction databases

MCRIP2 interacts with ACTA1 (IntAct) [PMID 26184334]; ALG13 (BioGRID) [PMID 29395067]; ATXN2 (IntAct/BioGRID) [PMID 26184334, 33961781]; ATXN2L (IntAct/BioGRID) [PMID 26184334, 33961781]; CASC3 (BioGRID) [PMID 33961781]; CCNDBP1 (IntAct/BioGRID) [PMID 26186194, 28514442, 33961781]; CELF1 (BioGRID) [PMID 29395067]; CPEB1 (IntAct/BioGRID) [PMID 35140242]; CPEB4 (BioGRID) [PMID 29395067]; CRB1 (IntAct) [PMID 26184334]; CSDE1 (BioGRID) [PMID 29395067]; DAZL (BioGRID) [PMID 29395067]; DCP1B (IntAct) [PMID 26184334]; DDX5 (IntAct) [PMID 26184334]; DDX6 (IntAct/BioGRID) [PMID 24778252, 26184334, 29395067, 33961781, 35271311]; DHX9 (IntAct) [PMID 26184334]; EDC3 (IntAct) [PMID 26184334]; EDC4 (IntAct) [PMID 26184334]; EEF1G (IntAct/BioGRID/HPRD) [PMID 16169070]; EIF4ENIF1 (IntAct) [PMID 26184334]; FAM120C (BioGRID) [PMID 29395067]; FXR1 (BioGRID) [PMID 29395067]; FXR2 (IntAct) [PMID 26184334]; G3BP1 (IntAct/BioGRID) [PMID 26184334, 29395067]; G3BP2 (IntAct) [PMID 26184334].
MCRIP2 interacts with HNRNPH1 (IntAct) [PMID 26184334]; HNRNPH2 (IntAct) [PMID 26184334]; HRAS (BioGRID) [PMID 33961781]; HSPA1A (BioGRID) [PMID 33961781]; HSPA1B (BioGRID) [PMID 33961781]; HSPA7 (BioGRID) [PMID 33961781]; IGF2BP1 (BioGRID) [PMID 29395067]; IGF2BP2 (BioGRID) [PMID 29395067]; IL17F (BioGRID) [PMID 33961781]; KIF14 (BioGRID) [PMID 31586073]; LCTL (IntAct) [PMID 26184334]; LSM12 (IntAct/BioGRID) [PMID 26184334, 29395067, 33961781]; LSM14A (IntAct) [PMID 26184334]; LSM14B (IntAct) [PMID 26184334]; LSM2 (IntAct) [PMID 26184334]; MAP1B (IntAct) [PMID 26184334]; MCRIP1 (IntAct) [PMID 26184334]; MEX3B (BioGRID) [PMID 29395067]; MOV10 (BioGRID) [PMID 22658674]; MPHOSPH8 (IntAct/BioGRID) [PMID 26496610]; MYH4 (IntAct) [PMID 26184334]; NUFIP2 (IntAct) [PMID 26184334]; PABPC1 (IntAct/BioGRID) [PMID 26184334, 29395067]; PABPC3 (IntAct) [PMID 26184334]; PABPC4 (IntAct) [PMID 26184334].
MCRIP2 interacts with PAPSS1 (BioGRID) [PMID 33961781]; PATL1 (IntAct) [PMID 26184334]; PHC3 (IntAct/BioGRID) [PMID 27705803]; PIK3CD (IntAct/HPRD) [PMID 16169070]; PRRC2A (BioGRID) [PMID 29395067]; PUM1 (BioGRID) [PMID 29395067]; R3HDM2 (BioGRID) [PMID 29395067]; RAF1 (BioGRID) [PMID 36244648]; RBM47 (BioGRID) [PMID 29395067]; RBMS1 (BioGRID) [PMID 29395067]; RC3H2 (BioGRID) [PMID 30209976]; RP2 (BioGRID) [PMID 33961781]; RPL13A (IntAct) [PMID 26184334]; RPL14 (IntAct) [PMID 26184334]; RPL24 (IntAct) [PMID 26184334]; RPL29 (IntAct) [PMID 26184334]; RPL7 (IntAct) [PMID 26184334]; RPS13 (IntAct) [PMID 26184334]; RPS3 (IntAct) [PMID 26184334]; RPS4X (IntAct) [PMID 26184334]; RPS8 (IntAct) [PMID 26184334]; SFPQ (IntAct) [PMID 26184334]; SMAP2 (BioGRID) [PMID 29395067]; SNRPD3 (IntAct) [PMID 26184334]; SRRM2 (IntAct) [PMID 26184334].
MCRIP2 interacts with STAU1 (BioGRID) [PMID 36232890]; TOP3B (BioGRID) [PMID 34709727]; TRIM11 (BioGRID) [PMID 33961781]; TRIM25 (BioGRID) [PMID 29117863]; UBAP2L (BioGRID) [PMID 29395067]; UBE2O (BioGRID) [PMID 36273042]; UNK (BioGRID) [PMID 29395067]; YBX1 (IntAct) [PMID 26184334]; YTHDF1 (BioGRID) [PMID 29395067]; YTHDF2 (BioGRID) [PMID 29395067]; ZC3HAV1 (BioGRID) [PMID 29395067].